# Ewings sarcoma

Organism: Homo sapiens
Source: DisGeNET, all sources
Class: Neoplastic Process

Score 0.3 or more (8):
EWSR1, FLI1, EGR2, ERG, ETV1, ETV4, STAG2, CIZ1

Score 0.1 to 0.3 (20):
NF1, BRD4, PARP1, CCND1, CDKN2A, FLII, FUS, IGF1, IGF1R, CD99, RB1, TP53, CXCR4, BAP1, CIC, RPL24P2, CIROZ, NUTM1, SRP14-DT, DUX4

Score below 0.1, mostly text-mined (489):
VEGFA, BCOR, PIK3CA, PIK3CD, NR0B1, CDK4, EZH2, PIK3CB, PIK3CG, ATF1, FOXO1, NFATC2, TNFSF10, SMUG1, FEV, CCNB3, CAV1, COL11A2, HIF1A, HLA-A, MYC, TAF15, AKT1, BCL2, BMI1,
CCK, MDM2, PAX3, TNF, WT1, MBD2, CNMD, KDM1A, STEAP1, KDM3A, COMMD3-BMI1, ALK, CASP8, CTLA4, DDIT3, EPHA2, ELAVL2, ERBB2, FGF2, HOXD@, TNC, IFNB1, LIF, MMP1, PAX7,
ABCB1, PTEN, ROCK1, SOX2, STAT3, TGFBR2, VIM, DNER, SH2D1B, EWSAT1, XAGE1B, XAGE1A, FAS, BCR, BRCA1, CBL, CCND2, CD34, CD38, CHEK1, CSF3, E2F3, EGFR, ENG, ERBB4,
ETS1, ETV5, FOXM1, FOLH1, GLI1, HGF, HLA-DOA, HES1, HTC2, IGFBP3, IL2, LDHA, MEN1, MET, KMT2A, MMP9, NGF, NKX2-2, NOTCH1, NPY, CCN3, NTRK1, PAPPA, PDCD1, PDGFRB,
PLK1, MAPK1, PTPN13, PTPRC, RHD, S100A1, S100B, SMARCB1, TERT, TGFB1, TWIST1, EZR, ZYX, TNFRSF10A, AURKB, ROCK2, RASSF2, NAMPT, EMG1, IGF2BP3, NES, RASSF1, TARDBP, PHGDH, DTL,
MAML3, BCL11B, MALAT1, MIR34A, ACTB, ADRB3, ALCAM, ALDH1A1, XIAP, APOC3, KLK3, ABCC6, ARHGAP1, ARR3, SERPINC1, ATR, AXL, BDNF, BID, BTK, CALCA, CALCB, CASP3, CASP9, CASR,
RUNX2, RUNX3, CD6, MS4A1, CD86, CD79A, CDC42, CDH2, CDH11, CDK2, CDK6, CDKN2B, CEBPB, CRP, MAPK14, CSE1L, CSF1R, CTAG1B, CTNNB1, CTNND1, CXADR, CYP2C8, DCC, DDX3X, DPP4,
DSPP, E2F4, EDNRA, EDNRB, EGF, EGR1, EMD, EPHA3, EPHB2, ERF, ERN1, EYA3, FAP, FCGRT, FGF4, FGFR1, FHIT, FOXC1, FLT3, FLT4, FN1, FOS, FOSB, MTOR, GAB1,
GAS6, GATA3, GCY, GDNF, GHRH, GJA1, GLG1, GRB10, NR3C1, GSTM4, MSH6, GZMB, H2AX, HDGF, NRG1, HLA-B, HLA-C, HLA-G, HOXD11, HOXD13, HPRT1, HSPA4, HSPB1, HSPB2, HSP90AA1,
IFNA1, IFNA13, IFNG, IGF2, IGL, IHH, IL6, IL9, IL15, ILK, INSM1, INSR, INSRR, JAK1, JUN, JUNB, JUND, CD82, KCNA5, KIT, KRAS, KRT17, RPSA, STMN1, LGALS3BP,
LOX, LPP, LRP1, MCAM, MCF2, MCL1, MDK, MEIS1, MAP3K3, MGST1, MLH1, MME, MMP11, MSH2, MUC5AC, MYCN, NCAM1, NF2, NNAT, NME1, NME2, NPM1, NPTX2, NTRK3, ROR1,
OSM, PAFAH1B1, PAK1, PAK3, PCNA, PMAIP1, PMS2, POU5F1, PPP1R1A, PRF1, PRKAR1A, PRKCA, PRKCB, MAPK8, MAP2K7, RELN, PSMD7, PSPH, PTCH1, PTGS2, PTK2, PTPN11, PTPRD, NECTIN2, RAC1,
RAG2, REST, RET, RNF2, BRD2, S100A12, CCL21, CXCL12, SET, SFRP5, SLC1A5, SLC2A1, SMN1, SMN2, SNRPN, SP1, SPG7, SPN, SRC, SST, SSX1, SYK, SYP, TARBP2, TBX5,
TCF4, TRBV20OR9-2, THY1, TIE1, TLE1, TSPAN7, TMPRSS2, TNNT1, TRIP6, WNT5A, XBP1, YWHAE, ZAP70, ZBTB16, SCG2, REEP5, HMGA2, ARID1A, SMARCA5, PIK3R3, TP63, BECN1, ABCC3, EED, TNFRSF10B,
BANF1, HDAC3, PROM1, NR1I2, SNURF, HSPB3, USP6, ARHGEF2, ADAMTS4, TP53I3, BCAR1, NR1I3, TRIM13, TRIB1, RABEPK, SPRY1, RAMP1, STAG1, LANCL1, YAP1, OLFM1, USP19, JTB, EBNA1BP2, STRAP,
CHP1, MLXIP, MMRN1, PPRC1, TBC1D9, ATG4B, FBXW11, SATB2, SF3B1, HEY1, SUZ12, PLA2G15, PHF19, DKK2, AGO2, IGHV1-12, SETD2, MYLIP, CD274, PSAT1, PHF11, GDE1, CDK12, KRT20, TET2,
HEATR3, ZNF331, PBK, LMO3, ACSS2, PRMT8, CHPT1, ACKR3, CCNL1, CD248, ABHD6, KIDINS220, ZBTB4, XYLT2, SOX17, MRPL41, NKAP, LIN28A, DHDDS, CD276, ZNF93, AKT1S1, ACCS, LINGO1, RITA1,
DCLK3, FATE1, SLFN11, FOXQ1, CEP41, PRRT2, FOXP4, BORCS5, IL31RA, SLCO6A1, CACUL1, PRIMA1, ASXL1, RHOV, MARCHF8, KDM1B, LRWD1, CTAG1A, FNDC5, PGP, CAVIN1, DLX6-AS1, ARMH1, SOX2-OT, GSTK1,
SH2D4B, ERVFRD-1, MIRLET7G, MIR107, MIR10B, MIR130B, MIR139, MIR145, MIR15A, MIR181C, MIR185, MIR186, MIR199A1, MIR199A2, MIR199B, MIR21, MIR22, MIR29B1, MIR29B2, MIR301A, MIR30A, MIR30D, MIR31, MIR34B, MIR17HG,
MIR335, MIR20B, MIR193B, POU5F1P3, POU5F1P4, CXADRP1, NME1-NME2, MIR584, MIR638, KTWS, MIR708, TMX2-CTNND1, H3P28, H3P10

UMLS: C0553580
